microRNA set: oxidoreductase activity acting on the CH-NH2 group of donors oxygen as acceptor
Species: Mus musculus
Database: miEAA, miRPathDB GO Molecular function mature

microRNAs (1):
- mmu-miR-501-5p
